# cellular response to organonitrogen compound (GO:0071417)

Organism: Rattus norvegicus
Source: miEAA, GO Annotations indirect mature

microRNAs (6):
- rno-miR-181a-5p
- rno-miR-30c-5p
- rno-miR-34a-5p
- rno-miR-30a-5p
- rno-miR-378a-5p
- rno-miR-30b-5p
